microRNA set: death-inducing signaling complex (GO:0031264)
Species: Homo sapiens
Database: miEAA, GO Annotations indirect mature

microRNAs (75):
- hsa-let-7a-5p
- hsa-miR-1-3p
- hsa-miR-106a-5p
- hsa-miR-106b-5p
- hsa-miR-128-3p
- hsa-miR-1295b-3p
- hsa-miR-133b
- hsa-miR-146a-5p
- hsa-miR-155-5p
- hsa-miR-15a-3p
- hsa-miR-15b-5p
- hsa-miR-17-5p
- hsa-miR-1827
- hsa-miR-18a-5p
- hsa-miR-196b-5p
- hsa-miR-19a-3p
- hsa-miR-19b-1-5p
- hsa-miR-19b-3p
- hsa-miR-21-5p
- hsa-miR-2392
- hsa-miR-23a-3p
- hsa-miR-26a-5p
- hsa-miR-26b-5p
- hsa-miR-296-5p
- hsa-miR-29a-3p
- hsa-miR-29b-3p
- hsa-miR-29c-3p
- hsa-miR-30c-2-3p
- hsa-miR-320a-3p
- hsa-miR-338-3p
- hsa-miR-346
- hsa-miR-34a-5p
- hsa-miR-362-5p
- hsa-miR-3682-5p
- hsa-miR-376a-3p
- hsa-miR-376b-3p
- hsa-miR-3929
- hsa-miR-4478
- hsa-miR-4480
- hsa-miR-4530
- hsa-miR-4649-3p
- hsa-miR-4704-3p
- hsa-miR-4710
- hsa-miR-4717-5p
- hsa-miR-4722-5p
- hsa-miR-4768-3p
- hsa-miR-4793-5p
- hsa-miR-485-5p
- hsa-miR-495-3p
- hsa-miR-5000-5p
- hsa-miR-500b-5p
- hsa-miR-504-5p
- hsa-miR-5196-3p
- hsa-miR-5682
- hsa-miR-5688
- hsa-miR-5704
- hsa-miR-629-5p
- hsa-miR-665
- hsa-miR-6735-3p
- hsa-miR-6746-5p
- hsa-miR-6771-5p
- hsa-miR-6808-5p
- hsa-miR-6871-3p
- hsa-miR-6884-5p
- hsa-miR-6893-5p
- hsa-miR-7-5p
- hsa-miR-7160-5p
- hsa-miR-744-3p
- hsa-miR-767-5p
- hsa-miR-7855-5p
- hsa-miR-922
- hsa-miR-92a-1-5p
- hsa-miR-92a-2-5p
- hsa-miR-940
- hsa-miR-98-5p
